Set: Kidney Cortex Cyst MP:0000522
Species: Mus musculus
Database: Enrichr library MGI Mammalian Phenotype Level 4 2024
Set type: genes associated with a phenotype
Resource: http://www.informatics.jax.org/

Genes (36):
- Pkd1 (polycystin 1, transient receptor potential channel interacting)
- Mks1 (MKS transition zone complex subunit 1)
- Tmem218 (transmembrane protein 218)
- Crim1 (cysteine rich transmembrane BMP regulator 1)
- Pcnt (pericentrin (kendrin))
- Pkd2 (polycystin 2, transient receptor potential cation channel)
- Gdnf (glial cell line derived neurotrophic factor)
- Arhgap35 (Rho GTPase activating protein 35)
- Pde1a (phosphodiesterase 1A, calmodulin-dependent)
- Wt1 (WT1 transcription factor)
- Gpc3 (glypican 3)
- Bcl2 (B cell leukemia/lymphoma 2)
- Uox (urate oxidase)
- Slc2a9 (solute carrier family 2 (facilitated glucose transporter), member 9)
- Mafb (MAF bZIP transcription factor B)
- Chrna3 (cholinergic receptor, nicotinic, alpha polypeptide 3)
- Cys1 (cystin 1)
- Cdkn2c (cyclin dependent kinase inhibitor 2C)
- Nek1 (NIMA (never in mitosis gene a)-related expressed kinase 1)
- Invs (inversin)
- Inpp5e (inositol polyphosphate-5-phosphatase E)
- Glis3 (GLIS family zinc finger 3)
- Dzip1l (DAZ interacting protein 1-like)
- Bicc1 (BicC family RNA binding protein 1)
- Fryl (FRY like transcription coactivator)
- Tns1 (tensin 1)
- Nphs1 (nephrosis 1, nephrin)
- Bdkrb2 (bradykinin receptor, beta 2)
- Wwtr1 (WW domain containing transcription regulator 1)
- Aqp11 (aquaporin 11)
- Ptgs2 (prostaglandin-endoperoxide synthase 2)
- Sdccag8 (serologically defined colon cancer antigen 8)
- Nek8 (NIMA (never in mitosis gene a)-related expressed kinase 8)
- Glis2 (GLIS family zinc finger 2)
- Vhl (von Hippel-Lindau tumor suppressor)
- Ovol1 (ovo like zinc finger 1)
